# aerobic electron transport chain

Organism: Bos taurus
Source: Gene Ontology annotations
Aspect: biological process
Evidence codes: IEA electronic annotation

A process in which a series of electron carriers operate together to transfer electrons from donors such as NADH and FADH2 to oxygen to generate a transmembrane electrochemical gradient.

Genes annotated directly (2):
- COX3 (cytochrome c oxidase subunit III): involved in, IEA
- MT-CO3: involved in, IEA

Further genes annotated to more specific terms (71):
COX4I2 SDHD UQCRB COX6A2 COX7A2 COX4I1 NDUFS1 NDUFS8 COX7B2 NDUFA7 ND2 UQCR11 ND5 NDUFB9 UQCRQ COX8B LOC132343906 NDUFV1 UQCR10 ND3 COX7A1 A0ABI0NMN6 A0A3Q1M1C3 A0A3Q1M728 A0ABI0NMX6
LOC101906743 SDHA COX7A2L NDUFS3 COX7B A0A3Q1MQG7 CYTB NDUFB8 NDUFAB1 COX6A1 NDUFS7 NDUFC2 A0AAA9SEY3 NDUFV2 NDUFB6 NDUFB3 COX7C CYC1 A0A3Q1MZQ1 NDUFA10 SDHAF2 UQCRH NDUFB2 A0A3Q1LKB8 LOC783202
SDHC LOC132346172 LOC132343845 LOC132344161 MT-ND5 NDUFS6 ND6 LOC101903567 NDUFA8 CYCS UQCRFS1 NDUFA11 COX8A A0A3Q1LGX7 A0A3Q1M132 CYCT ND4 NDUFS2 UQCC3 COX5B COX5A

Identifier: GO:0019646
Parent terms: is a aerobic respiration; is a respiratory electron transport chain; part of oxidative phosphorylation
Child terms with annotated genes: mitochondrial electron transport, NADH to ubiquinone (27); mitochondrial electron transport, succinate to ubiquinone (5); mitochondrial electron transport, ubiquinol to cytochrome c (11); mitochondrial electron transport, cytochrome c to oxygen (32)
